Organism: Pseudomonas aeruginosa PAO1
Source: Gene Ontology annotations
Aspect: biological process
Evidence codes: IBA biological aspect of ancestor; IEA electronic annotation

Genes annotated directly (1):
- leuS (leucine--tRNA ligase): involved in, IEA; IBA

GO term: leucyl-tRNA aminoacylation
The process of coupling leucine to leucyl-tRNA, catalyzed by leucyl-tRNA synthetase. The leucyl-tRNA synthetase is a class-I synthetase. The activated amino acid is transferred to the 2'-OH group of a leucine-accetping tRNA. The 2'-O-aminoacyl-tRNA will ultimately migrate to the 3' position via transesterification.
Identifier: GO:0006429
Parent terms: is a tRNA aminoacylation for protein translation
